Organism: Homo sapiens
Source: Harmonizome
Phenotype-causing gene mutations of human phenotypes from disease knowledgebases

ALDH1A1, ALDH2 (facial flushing after alcohol intake)
HDAC6, LMBR1, WNT7A (aplasia/hypoplasia of the tarsal bones; Absence or underdevelopment of the tarsal bones. (Human Phenotype Ontology, HP_0008363))
PEX1 (hypoplastic olfactory lobes)
HEPACAM, MLC1 (diffuse swelling of cerebral white matter)
SOX10 (morphological abnormality of the semicircular canal; An abnormality of the morphology of the semicircular canal. (Human Phenotype Ontology, HP_0011380))
FGFR3, GPC3, SBDS, SLC26A2 (short sacroiliac notch; The sacroiliac joint in the bony pelvis connects the sacrum and the ilium of the pelvis, which are joined by strong ligaments. The notch is located directly superior to the joint. This term refers to a reduction in the height of the notch. (Human Phenotype Ontology, HP_0003185))
CHST3 (generalized bone demineralization; A generalized decrease in bone mineral density. (Human Phenotype Ontology, HP_0006462))
PKP2, RYR2 (ventricular aneurysm; A localized outpouching of ventricular cavity that is generally associated with dyskinesia and paradoxical expansion during systole. (Human Phenotype Ontology, HP_0006698))
COL2A1, DDR2, IDUA, MMP2, SKI (c1-c2 vertebral abnormality; Any abnormality of the atlas and the axis. (Human Phenotype Ontology, HP_0008440))
CANT1, HOXD13 (abnormality of the distal phalanx of the hallux)
EBP, ERCC6, ERCC8, GJA1, TRPS1 (sclerosis of hand bone; Osteosclerosis affecting one or more bones of the hand. (Human Phenotype Ontology, HP_0004054))
SEC23A (high iliac wings; Increased height of the wing (or ala) of the ilium (which is the large expanded portion which bounds the greater pelvis laterally). (Human Phenotype Ontology, HP_0008808))
KCNJ1, SLC12A1 (abnormality of prostaglandin metabolism; An abnormality of prostaglandin metabolism. (Human Phenotype Ontology, HP_0011023))
KRT85 (hair-nail ectodermal dysplasia)
STK11 (lip hyperpigmentation)
ASXL1, COG4 (thick hair; Increased density of hairs, i.e., and elevated number of hairs per unit area. (Human Phenotype Ontology, HP_0100874))
GP1BA (prolonged bleeding after dental extraction; Prolonged bleeding post dental extraction sufficient to require medical intervention. (Human Phenotype Ontology, HP_0006298))
KRIT1 (retinal vascular malformation)
HSD17B4, NPC1, NPC2 (fetal ascites; Accumulation of fluid in the peritoneal cavity during the fetal period. (Human Phenotype Ontology, HP_0001791))
MMP13 (pear-shaped vertebrae; Bulbous appearance of the anterior vertebral bodies, such that the vertebral bodies have the greatest vertical height anteriorly as well as bulbous anterior superior-inferior contours. (Human Phenotype Ontology, HP_0004566))
ACVR1 (small cervical vertebral bodies; Reduced size of cervical vertebrae. (Human Phenotype Ontology, HP_0004629))
SBDS (irregular ossification at anterior rib ends)
FGFR2, TWIST1 (partial duplication of the phalanges of the 2nd finger; A partial duplication, depending on severity leading to a broad or bifid appearance, affecting one or more of the phalanges of the 2nd finger. As opposed to a complete duplication there is still a variable degree of fusion between the duplicated bones. (Human Phenotype Ontology, HP_0009956))
PTEN (atypical nevi (>5mm with irregular edge and pigmentation))
FLCN, MLH1, MSH2, MSH6, SOX10 (salivary gland neoplasm; A tumor (abnormal growth of tissue) of a salivary gland. (Human Phenotype Ontology, HP_0100684))
USH1G (abnormality of the nasal bone; An abnormality of the nasal bone, comprising the left nasal bone and the right nasal bone. (Human Phenotype Ontology, HP_0010939))
HYLS1 (aplasia/hypoplasia of the diaphragm; Absence or underdevelopment of the diaphragm. (Human Phenotype Ontology, HP_0010315))
FAM111A, LIFR, LRP5, SETBP1, SOST, TGFB1 (thickened cortex of long bones; Abnormal thickening of the cortex of long bones. (Human Phenotype Ontology, HP_0000935))
EARS2, ISCU, TSFM (decreased activity of mitochondrial complex i; A reduction in the activity of the mitochondrial respiratory chain complex I, which is part of the electron transport chain in mitochondria. (Human Phenotype Ontology, HP_0011923))
HOXA13 (short first metatarsal; Short first metatarsal bone. (Human Phenotype Ontology, HP_0010105))

Collection: HPO Gene-Disease Associations
